# motile cilium

Organism: Xenopus laevis
Source: Gene Ontology annotations
Aspect: cellular component
Evidence codes: IDA direct assay; IEA electronic annotation; ISS sequence or structural similarity

A cilium which may have a variable arrangement of axonemal microtubules and also contains molecular motors. It may beat with a whip-like pattern that promotes cell motility or transport of fluids and other cells across a cell surface, such as on epithelial cells that line the lumenal ducts of various tissues; or they may display a distinct twirling motion that directs fluid flow asymmetrically across the cellular surface to affect asymmetric body plan organization. Motile cilia can be found in single as well as multiple copies per cell.

Genes annotated directly (4):
- cep20.L (centrosomal protein 20 L homeolog): located in, ISS
- cep43.L (centrosomal protein 43 L homeolog): located in, IDA (part of multiciliated epidermal cell) PMID:33504787
- dnali1.S (dynein axonemal light intermediate chain 1 S homeolog): located in, ISS; IEA
- scnn1a.L (sodium channel, non voltage gated 1 alpha subunit L homeolog): located in, ISS; IEA

Genes annotated directly: located in, IEA (32):
- ccdc181.L (coiled-coil domain containing 181 L homeolog)
- cfap36.L (cilia and flagella associated protein 36 L homeolog)
- cfap45.L (cilia and flagella associated protein 45 L homeolog)
- cfap45.S (cilia and flagella associated protein 45 S homeolog)
- cibar1.L (CBY1 interacting BAR domain containing 1 L homeolog)
- cibar1.S (CBY1 interacting BAR domain containing 1 S homeolog)
- clxn.S (calaxin S homeolog)
- dld.L (dihydrolipoamide dehydrogenase L homeolog)
- dld.S (dihydrolipoamide dehydrogenase S homeolog)
- dnaaf11.L (dynein axonemal assembly factor 11 L homeolog)
- dnaaf19.L (dynein axonemal assembly factor 19 L homeolog)
- dnah1.L (dynein axonemal heavy chain 1 L homeolog)
- dnah12.L (dynein, axonemal, heavy chain 12 L homeolog)
- dnah3.S (dynein axonemal heavy chain 3 S homeolog)
- dnajb13.S (DnaJ heat shock protein family (Hsp40) member B13 S homeolog)
- drc4.S (dynein regulatory complex subunit 4 S homeolog)
- ift27.L (intraflagellar transport 27 L homeolog)
- ift88.S (intraflagellar transport 88 S homeolog)
- morn5.S (MORN repeat containing 5 S homeolog)
- odf2.L (outer dense fiber of sperm tails 2 L homeolog)
- ropn1l.L (rhophilin associated tail protein 1-like L homeolog)
- rsph1.L (radial spoke head component 1 L homeolog)
- scnn1a.S (sodium channel, non voltage gated 1 alpha subunit S homeolog)
- sord.L (sorbitol dehydrogenase L homeolog)
- sord.S (sorbitol dehydrogenase S homeolog)
- spag6.L (sperm associated antigen 6 L homeolog)
- stard10.L (StAR related lipid transfer domain containing 10 L homeolog)
- stard10.S (StAR related lipid transfer domain containing 10 S homeolog)
- stard15.L (StAR-related lipid transfer (START) domain containing 15 L homeolog)
- stard15.S (StAR-related lipid transfer (START) domain containing 15 S homeolog)
- tekt4.S (tektin 4 S homeolog)
- wdr19.L (WD repeat domain 19 L homeolog)

Further genes annotated to more specific terms (10):
ccdc172.L ak8.L camsap3.L dnah11.L spef1.S cep164.L dnah5.L cep164.S ttc29.L dnah9.S

Identifier: GO:0031514
Synonyms: motile cilia
Parent terms: is a cilium
Child terms with annotated genes: 9+2 motile cilium (20)
